GO term: L-asparagine biosynthetic process
Species: Drosophila melanogaster
Database: Gene Ontology annotations
Description: The chemical reactions and pathways resulting in the formation of asparagine, (2S)-2-amino-3-carbamoylpropanoic acid.
Identifier: GO:0070981
Synonyms: L-asparagine anabolism; L-asparagine biosynthesis; L-asparagine formation; L-asparagine synthesis
Parent terms: is a aspartate family amino acid biosynthetic process
Aspect: biological process
Evidence codes: IBA biological aspect of ancestor; IEA electronic annotation; IMP mutant phenotype

Genes annotated directly (1):
- AsnS (Asparagine synthetase): involved in, IMP PMID:39587832; IEA; IBA
